Relations of Homo sapiens RUNX1T1 in MSigDB transcription factor motif sets, through Pathway Commons

RUNX1T1 has its expression controlled by ALX1; AR; CEBPG; CUX1; DDIT3; EBF2; EN1; ESRRA; FOXA2; FOXC1; FOXD1; FOXD3; FOXF2; FOXJ1; FOXM1; FOXO4; FOXQ1; GATA1; GATA4; GATA6; GFI1; HAND1; HIF1A; IRF1; IRF7.
RUNX1T1 has its expression controlled by JUN; KLF12; LEF1; LHX3; LMO2; MECOM; MEIS1; MIF; MSX1; MYB; MYC; MYOD1; NF1; NR3C1; NRF1; PAX2; PITX2; POU2F1; PRRX2; REPIN1; RFX1; SREBF1; TAL1; TCF12; TCF3.
RUNX1T1 has its expression controlled by TCF4; TRAF4; VDR; VSX1; ZEB1.